Organism: Macaca mulatta
Source: Gene Ontology annotations
Aspect: biological process
Evidence codes: IBA biological aspect of ancestor; IEA electronic annotation

Genes annotated directly (4):
- CHRNA1 (cholinergic receptor nicotinic alpha 1 subunit): involved in, IEA; IBA
- MYH6 (myosin heavy chain 6): involved in, IEA
- MYH3 (myosin heavy chain 3): involved in, IEA
- MYH14 (myosin heavy chain 14): involved in, IEA

Genes annotated directly: involved in, IBA (10):
CHRNB1, CHRND, CHRNE, CHRNG, MB, PVALEF, STAC, STAC2, TNNC2, TNNI1

Genes annotated directly: involved in, IBA; IEA (4):
JSRP1 STAC3 TNNI2 TNNT3

Further genes annotated to more specific terms (3):
TNNT1, SYNM, GAA

GO term: skeletal muscle contraction
A process in which force is generated within skeletal muscle tissue, resulting in a change in muscle geometry. Force generation involves a chemo-mechanical energy conversion step that is carried out by the actin/myosin complex activity, which generates force through ATP hydrolysis. In the skeletal muscle, the muscle contraction takes advantage of an ordered sarcomeric structure and in most cases it is under voluntary control.
Identifier: GO:0003009
Parent terms: is a striated muscle contraction; part of musculoskeletal movement
Child terms with annotated genes: voluntary skeletal muscle contraction (2); involuntary skeletal muscle contraction (1)
